Set: TG(14:1(9Z)/20:3n6/14:1(9Z))
Species: Homo sapiens
Database: Harmonizome dataset HMDB Metabolites of Enzymes
Link: http://www.hmdb.ca/metabolites/HMDB48138
Set type: metabolite
Association: protein-metabolite associations by manual literature curation
Measurement: association by literature curation

Genes (34):
APOA1, APOA4, APOA5, APOB, APOC3, APOE, CD36, CEL, CES1, CETP, CPT1A, CPT1B, CPT2, DGAT1, DGAT2, LIPA, LIPC, LIPE, LIPF, LIPG, LPL, MGLL, MOGAT1, MOGAT2, MOGAT3,
MTTP, P4HB, PLB1, PNLIP, PNLIPRP1, PNLIPRP2, PNPLA3, PNPLA4, SLC27A1
